GO0008429 phosphatidylethanolamine binding
Mus musculus, miEAA, miRWalk GO mature

microRNAs (1):
mmu-miR-124-3p
